Organism: Homo sapiens
Source: DSigDB
Evidence: PubChem bioassay activity

Targets (3):
- CYP1A2 (cytochrome P450 family 1 subfamily A member 2)
- CYP2D6 (cytochrome P450 family 2 subfamily D member 6 (gene/pseudogene)): Potency 6.3096 uM; Potency 39.8107 uM
- CYP3A4 (cytochrome P450 family 3 subfamily A member 4): Potency 2.5119 uM

Compound: (-)-Ethyl apovincaminate
